Organism: Aspergillus nidulans FGSC A4
Source: Gene Ontology annotations
Aspect: biological process
Evidence codes: IMP mutant phenotype

Genes annotated directly (3):
- ANIA_06749 (protein llmF): acts upstream of or within, IMP PMID:23341778
- napA: acts upstream of or within, IMP PMID:23154967
- pkaA: acts upstream of or within, IMP PMID:11156981

GO term: negative regulation of sterigmatocystin biosynthetic process
Any process that stops, prevents or reduces the frequency, rate or extent of sterigmatocystin biosynthetic process.
Identifier: GO:1900760
Synonyms: down regulation of sterigmatocystin anabolism; down regulation of sterigmatocystin biosynthesis; down regulation of sterigmatocystin biosynthetic process; down regulation of sterigmatocystin formation; down regulation of sterigmatocystin synthesis; down-regulation of sterigmatocystin anabolism
Parent terms: is a regulation of sterigmatocystin biosynthetic process; is a negative regulation of secondary metabolite biosynthetic process
Regulates: negatively regulates sterigmatocystin biosynthetic process
